Compound: GLIMEPIRIDE
Species: Homo sapiens
Database: Probes & Drugs

Targets (13):
- ABCC4 (ATP binding cassette subfamily C member 4 (PEL blood group)): cellular pActivity 4.19
- TBXA2R (thromboxane A2 receptor): cellular pActivity 4.73
- AKR1C1 (aldo-keto reductase family 1 member C1): cellular pActivity 5.16
- ABCB11 (ATP binding cassette subfamily B member 11): biochemical pActivity 4.8; cellular pActivity 4.8
- ABCC8 (ATP binding cassette subfamily C member 8): blocker; drug target
- ABCC9 (ATP binding cassette subfamily C member 9): blocker
- NR1I3 (nuclear receptor subfamily 1 group I member 3): biochemical pActivity 4.89
- RORC (RAR related orphan receptor C): biochemical pActivity 5.0
- AKR1C3 (aldo-keto reductase family 1 member C3): cellular pActivity 6.07
- KCNJ1 (potassium inwardly rectifying channel subfamily J member 1): inhibitor
- KCNJ11 (potassium inwardly rectifying channel subfamily J member 11): blocker; drug target
- ABCC3 (ATP binding cassette subfamily C member 3): cellular pActivity 5.19
- FBXO3 (F-box protein 3): biochemical pActivity 4.7
